Phenotype: abolished protein localization to CENP-A containing chromatin
Species: Schizosaccharomyces pombe
Database: PomBase single-locus phenotype annotations
Description: A cell phenotype observed in the vegetative growth phase of the life cycle in which the localization of a protein to CENP-A containing chromatin is abolished.
Identifier: FYPO:0004312
Synonyms: abolished protein localisation to CENP-A containing chromatin; abolished protein localization to CENP-A containing chromatin during vegetative growth; abolished protein localization to centromeric core region chromatin; protein localization to CENP-A containing chromatin abolished
Parent terms: is a abolished protein localization to centromeric chromatin during vegetative growth; is a abnormal protein localization to CENP-A containing chromatin

Genes whose perturbation gives this phenotype (2):
- clr4 (histone lysine H3-K9 methyltransferase (Suv39) Clr4): clr4delta (deletion, Chromatin immunoprecipitation experiment) PMID:27451393
- mcl1 (DNA polymerase alpha accessory factor Mcl1): mcl1delta (deletion, microscopy) PMID:16997270
